Organism: Homo sapiens
Source: GenCC gene-disease validity submissions

Genes (1):
- PROM1 (prominin 1): definitive (autosomal dominant, ClinGen) PMID:10205271 PMID:12657606; strong (autosomal dominant, PanelApp Australia) PMID:10587575 PMID:17605048

Disease: PROM1-related dominant retinopathy
Identifier: MONDO:1040053
